# retinitis pigmentosa with or without situs inversus

Organism: Xenopus laevis
Source: Alliance of Genome Resources disease annotations
Evidence codes: IEA electronic annotation

A retinitis pigmentosa that has material basis in mutation in the ARL2BP gene on chromosome 16q13.

Associated genes (1):
- arl2bp.L (ARF like GTPase 2 binding protein L homeolog): implicated via orthology, IEA based on ARL2BP (Hsa)

Identifier: DOID:0110419
Synonyms: ARL2BP-RELATED CONDITION; retinitis pigmentosa 82; retinitis pigmentosa 82 with or without situs inversus; RP82
Parent terms: is a autosomal recessive disease; is a retinitis pigmentosa
